Organism: Mus musculus
Source: miEAA, GO Annotations indirect mature

microRNAs (2):
- mmu-miR-26a-5p
- mmu-miR-340-5p

microRNA set: cell adhesion molecule production (GO:0060352)
